UDP-galactose:glucosylceramide beta-1,4-galactosyltransferase activity
Bos taurus, Gene Ontology annotations

Catalysis of the reaction: a beta-D-glucosyl-(1<->1')-N-acylsphing-4-enine + UDP-alpha-D-galactose = a beta-D-Gal-(1->4)-beta-D-Glc-(1<->1)-Cer(d18:1(4E)) + H+ + UDP.

Identifier: GO:0008489
Synonyms: LacCer synthase activity; lactosylceramide synthase activity; UDP-galactose glucosylceramide beta-1,4-galactosyltransferase activity
Parent terms: is a UDP-galactosyltransferase activity
Aspect: molecular function
Evidence codes: IBA biological aspect of ancestor; IEA electronic annotation

Genes annotated directly (2):
- B4GALT5 (beta-1,4-galactosyltransferase 5): enables, IEA
- B4GALT6 (beta-1,4-galactosyltransferase 6): enables, IEA; IBA
